Organism: Bos taurus
Source: Gene Ontology annotations
Aspect: biological process
Evidence codes: IEA electronic annotation

Genes annotated directly (1):
- BCKDK (branched chain keto acid dehydrogenase kinase): involved in, IEA

Further genes annotated to more specific terms (2):
ATCAY, ATP2B4

GO term: negative regulation of amino acid metabolic process
Any process that stops, prevents, or reduces the frequency, rate or extent of the chemical reactions and pathways involving amino acid.
Identifier: GO:0045763
Synonyms: down regulation of amino acid metabolic process; down-regulation of amino acid metabolic process; downregulation of amino acid metabolic process; negative regulation of amino acid metabolism
Parent terms: is a regulation of amino acid metabolic process; is a negative regulation of metabolic process
Regulates: negatively regulates amino acid metabolic process
Child terms with annotated genes: negative regulation of arginine catabolic process (1); negative regulation of amino acid biosynthetic process (2)
